microRNA set: ZNF664
Species: Homo sapiens
Database: miEAA, NPInter mature

microRNAs (71):
- hsa-miR-103a-2-5p
- hsa-miR-106a-3p
- hsa-miR-1200
- hsa-miR-1244
- hsa-miR-1252-5p
- hsa-miR-1253
- hsa-miR-1283
- hsa-miR-1297
- hsa-miR-133a-3p
- hsa-miR-133b
- hsa-miR-138-2-3p
- hsa-miR-143-3p
- hsa-miR-144-3p
- hsa-miR-154-3p
- hsa-miR-181a-3p
- hsa-miR-181b-5p
- hsa-miR-181c-3p
- hsa-miR-181d-5p
- hsa-miR-186-3p
- hsa-miR-187-3p
- hsa-miR-188-3p
- hsa-miR-191-3p
- hsa-miR-205-3p
- hsa-miR-26a-2-3p
- hsa-miR-26b-3p
- hsa-miR-299-3p
- hsa-miR-3115
- hsa-miR-3121-3p
- hsa-miR-3140-3p
- hsa-miR-3202
- hsa-miR-331-3p
- hsa-miR-339-5p
- hsa-miR-34a-3p
- hsa-miR-365a-3p
- hsa-miR-384
- hsa-miR-421
- hsa-miR-424-3p
- hsa-miR-4253
- hsa-miR-4262
- hsa-miR-4279
- hsa-miR-4300
- hsa-miR-4301
- hsa-miR-4314
- hsa-miR-4317
- hsa-miR-4326
- hsa-miR-450a-1-3p
- hsa-miR-486-3p
- hsa-miR-488-3p
- hsa-miR-493-5p
- hsa-miR-494-3p
- hsa-miR-495-3p
- hsa-miR-543
- hsa-miR-548p
- hsa-miR-548u
- hsa-miR-551b-3p
- hsa-miR-558
- hsa-miR-570-3p
- hsa-miR-582-3p
- hsa-miR-583
- hsa-miR-605-5p
- hsa-miR-616-3p
- hsa-miR-617
- hsa-miR-626
- hsa-miR-629-3p
- hsa-miR-635
- hsa-miR-655-3p
- hsa-miR-711
- hsa-miR-888-3p
- hsa-miR-889-3p
- hsa-miR-920
- hsa-miR-96-3p
